Transcription factor: THAP7 (THAP domain containing 7)
Species: Homo sapiens
Database: ChEA3 tissue library, brain
Content: genes co-expressed with the factor in samples of this tissue

Co-expressed genes (300):
RANBP1, RPL35, RPLP2, RPL18, MIF, RPL36, RPS15, ANP32B, RPS16, DUT, C1QBP, NDUFS6, RPS26, RPL13, RPL38, RPS21, RPL27, TMA7, RPL32, RPL22, AC010970.2, CFL1, LSM4, RPS17, UBA52,
COX5A, RPS10, SERF2, RPS28, RPS23, RPL28, RPL12P38, POLR2E, RPL24, TYMS, CTB-63M22.1, RPL10A, FAU, RPL7A, RPL12, UBE2I, RPL11, RPL14, RP11-452G18.2, BTF3, POLR2L, RPS13, GATC, PTMA, RPL35A,
RPS20, ANAPC11, HNRNPM, RPS2, ATP5MG, RPL17, RPS6, ZNF90, PSMA7, EIF5AL1, RPS7, NACA, RPLP1, RPL6, SNRPF, RPL30, OAZ1, NME2, RPL23A, RP11-621K7.1, AC016739.2, RPS18, TIMM13, RPS12, IDH2,
AC006386.1, AC012005.1, CHCHD1, RPL19, RP11-864N7.2, RPL31, FAM110A, HINT1, NACA4P, RPL37, RPS14, RP11-36C20.1, RPL37A, HNRNPAB, RPL27A, SNRPD1, RPS5, PCBP1, RPL17-C18orf32, SELENOH, RPSA, METRN, H3-3A, PRICKLE4, PRDX4,
PIGL, ATP5F1E, EEF1B2, COX7C, CIMIP2A, RPL36A, RPLP0P2, FBL, SNRPB, AC090498.1, RP11-314A20.1, LOC102724594, YBX1, RNASEH2C, ATP5MC3, LRRC75A, RPS8, RPL36AL, MRPL14, RPL18A, GCSH, RPS29, ELOB, PRELID1, TUFM,
RPL13A, GTF3C6, SRM, MZT2B, CTD-2287O16.1, RPL10, RPL41, GLRX5, CSTB, SNRPD3, TKT, STAB1, MRPS21, PARK7, SRSF9, AC018738.2, RARRES2, GADD45GIP1, HNRNPD, DEK, UBE2S, PCBP2, RPL23, PSMG1, IMP3,
PTBP1, RPS12P5, RPS25, NDUFC2-KCTD14, H3C12, NDUFB4, UQCRQ, AURKAIP1, MEA1, TOMM6, NDUFA6, RPL6P25, AC107983.4, CENPV, PGP, TMEM258, GGCX, RPL3P4, NOP53, SLC25A6, FUZ, ARPC5L, PHB2, ATP2A1, PA2G4,
PDCD5, NDUFAF8, P2RY11, PPP1R14B, UQCR11, RPS19, H4C3, RALY, RP11-302I18.1, PPDPF, ANKRD19P, NDUFC2, MRPL57, TIMM8B, NME4, COPRS, PHYKPL, SERBP1, ATP5ME, LSM6, TXNL4A, PABPN1, H2AC18, TXNDC17, NDUFS5,
NDUFAB1, RPS4X, RAD9A, RNASEK-C17orf49, ROMO1, YIPF2, AC079834.1, PPP4C, RP11-290O12.1, EBNA1BP2, RP5-1099D15.1, ID3, UBL5, ECI1, RPS3, RMND5B, EIF3CL, RPL8, RPS28P7, COMMD4, SEC61B, KRT10, TOMM7, DCTPP1, RP11-691N7.6,
TAF10, NDUFB10, EIF3K, POLR3K, MZT2A, LSM7, NACA2, APRT, TMEM14C, H1-5, JTB, SNRPA, EIF2B1, KIR2DS1, NUDC, HSF1, EIF5A, LENG1, SCAND1, PABPC1, HMGB1P5, RP11-234N17.1, SNRPD2, NDUFB7, IGDCC3,
ALPL, CRABP2, HMGN1, DGCR6, RP11-247C2.1, H2AC12, POLR2F, MRPS17P3, RP5-905H7.4, MRPL20, MGAT2P1, ARL2BPP1, LCN1P2, TBC1D3P7, MRPL57P7, RP11-344N17.15, OR5T1, ATP5F1AP2, RP11-576N17.6, RP4-785J1.1, AC024361.1, MTND4LP10, TIMM8BP1, MGAT2P2, BOD1P1,
SUMO2P5, RP11-226F19.1, RP11-812E19.12, TUBBP11, IGHVIII-5-1, AC005794.1, RP11-989E6.1, RP11-61D1.2, AC138472.4, CDY12P, CDY13P, RP3-406C18.1, IGLV2-33, RP11-529J17.5, RP11-468N14.8, HPRT1P3, FAM8A5P, AC074033.1, RP11-450H5.4, DNAJC19P3, TRAPPC2P7, KRTAP4-2, MED13P1, CH17-212P11.6, IGHV7-27
